Organism: Homo sapiens
Source: Harmonizome dataset GeneRIF Biological Term Annotations
Set type: biological term
Association: gene-biological term associations from literature-supported statements describing functions of genes
Measurement: association by literature curation

Genes (64):
- AAAS (aladin WD repeat nucleoporin)
- ABL1 (ABL proto-oncogene 1, non-receptor tyrosine kinase)
- ADAR (adenosine deaminase RNA specific)
- AICDA (activation induced cytidine deaminase)
- AKAP13 (A-kinase anchoring protein 13)
- APAF1 (apoptotic peptidase activating factor 1)
- BCR (BCR activator of RhoGEF and GTPase)
- BMI1 (BMI1 proto-oncogene, polycomb ring finger)
- BSG (basigin (Ok blood group))
- BTG1 (BTG anti-proliferation factor 1)
- CBL (Cbl proto-oncogene)
- CDKN2A (cyclin dependent kinase inhibitor 2A)
- CEBPD (CCAAT enhancer binding protein delta)
- CRP (C-reactive protein)
- CTNNB1 (catenin beta 1)
- CYP11A1 (cytochrome P450 family 11 subfamily A member 1)
- DNMT3A (DNA methyltransferase 3 alpha)
- EDN1 (endothelin 1)
- EIF4E (eukaryotic translation initiation factor 4E)
- ELP1 (elongator acetyltransferase complex subunit 1)
- EZH2 (enhancer of zeste 2 polycomb repressive complex 2 subunit)
- FGA (fibrinogen alpha chain)
- FGFR1 (fibroblast growth factor receptor 1)
- G6PD (glucose-6-phosphate dehydrogenase)
- GATA1 (GATA binding protein 1)
- GSK3B (glycogen synthase kinase 3 beta)
- HES1 (hes family bHLH transcription factor 1)
- HIF1A (hypoxia inducible factor 1 subunit alpha)
- HLA-DRB1 (major histocompatibility complex, class II, DR beta 1)
- HMGA2 (high mobility group AT-hook 2)
- HOXA9 (homeobox A9)
- ID4 (inhibitor of DNA binding 4)
- IDH2 (isocitrate dehydrogenase (NADP(+)) 2)
- IGF1 (insulin like growth factor 1)
- ITGA2B (integrin subunit alpha 2b)
- JAK2 (Janus kinase 2)
- JUNB (JunB proto-oncogene, AP-1 transcription factor subunit)
- LDHB (lactate dehydrogenase B)
- LEPQTL1 (Leptin, serum levels of)
- MBL2 (mannose binding lectin 2)
- MECOM (MDS1 and EVI1 complex locus)
- MIR150 (microRNA 150)
- MIR328 (microRNA 328)
- MKNK1 (MAPK interacting serine/threonine kinase 1)
- MMP9 (matrix metallopeptidase 9)
- MYB (MYB proto-oncogene, transcription factor)
- MYC (MYC proto-oncogene, bHLH transcription factor)
- NEWENTRY
- NPM1 (nucleophosmin 1)
- PARP1 (poly(ADP-ribose) polymerase 1)
- PCBP2 (poly(rC) binding protein 2)
- PINX1 (PIN2 (TERF1) interacting telomerase inhibitor 1)
- PPP2R2B (protein phosphatase 2 regulatory subunit Bbeta)
- PROZ (protein Z, vitamin K dependent plasma glycoprotein)
- PTPMT1 (protein tyrosine phosphatase mitochondrial 1)
- RB1 (RB transcriptional corepressor 1)
- SET (SET nuclear proto-oncogene)
- SIRT1 (sirtuin 1)
- TERT (telomerase reverse transcriptase)
- TKTL1 (transketolase like 1)
- TP53 (tumor protein p53)
- UBASH3B (ubiquitin associated and SH3 domain containing B)
- VEGFA (vascular endothelial growth factor A)
- ZNF217 (zinc finger protein 217)

Gene list: crisis
